ARMC6 (Homo sapiens): relations recorded in MSigDB transcription factor motif sets

ARMC6 has its expression controlled by KAT2B; MAX; MYC; MYCN; NRF1; POU1F1; POU2F1.